Gene set: polyamine transmembrane transporter activity (GO:0015203)
Species: Saccharomyces cerevisiae
Database: YeastEnrichr library GO Molecular Function 2018
Set type: genes annotated to a Gene Ontology molecular function

Genes (10):
- UGA4 (Uga4p)
- TPO4 (Tpo4p)
- GAP1 (amino acid permease GAP1)
- QDR3 (Qdr3p)
- TPO2 (spermine transporter)
- SAM3 (bifunctional polyamine/amino acid permease SAM3)
- TPO1 (polyamine transporter TPO1)
- TPO3 (spermine transporter)
- DUR3 (Dur3p)
- TPO5 (Tpo5p)
